masculinization of hermaphroditic germ-line (GO:0042006)
Caenorhabditis elegans, WormEnrichr library Coexpression Predicted GO Biological Process 2018

Set type: genes predicted for the term from their co-expression with genes already linked to it

Genes (200):
acly-2, air-1, aka-1, algn-8, ani-2, app-1, apx-1, atx-3, C01F1.6, C17G10.1, cas-2, catp-6, cdc-25.1, cdc-48.1, cdc-48.2, cec-10, ced-3, cept-2, cgh-1, chin-1, chl-1, clk-2, cpar-1, cpb-1, cpb-3,
cpg-1, cpna-3, csr-1, cul-3, cyb-2.1, cyb-2.2, cye-1, cyld-1, cyp-31A2, cyp-31A3, czw-1, daf-18, dagl-2, daz-1, dhhc-6, dna-2, dog-1, drp-1, ect-2, efa-6, egl-45, ehbp-1, eif-2A, elli-1, erfa-3,
erl-1, exo-1, F25G6.9, F26F2.7, F44E7.4, F52B5.2, F52C6.3, fbf-1, fkb-6, gfat-1, gfat-2, gla-3, gld-1, gld-3, gld-4, glh-2, glp-1, gly-14, gmps-1, gpa-16, him-3, him-6, hop-1, hpo-9, hrde-1,
hrpk-1, hsp-1, hsp-90, htp-1, htp-3, hxk-1, ife-3, ifet-1, ima-1, ima-2, imb-3, immt-2, ints-2, inx-14, inx-22, K12D12.5, kars-1, kca-1, klp-19, let-99, lin-41, marc-3, mars-1, meg-1, meg-2,
mex-1, mex-5, mex-6, mogs-1, mre-11, mrp-4, mrp-7, msh-2, msh-6, mut-14, mut-7, natc-1, nfx-1, nmy-2, nos-1, nos-3, npp-10, npp-14, npp-7, npp-9, ntl-2.2, num-1, oma-2, orc-1, pgap-1,
plk-2, pold-1, polq-1, pos-1, ppw-1, prde-1, prg-1, prmt-5, psme-4, ptr-2, puf-3, puf-5, puf-6, puf-8, pup-2, qns-1, ran-3, rcor-1, rga-3, rme-2, rnp-8, rpn-1, rpn-2, rpn-5, rpt-1,
rpt-5, rrf-3, rsa-2, rtel-1, samp-1, sart-3, sdha-2, sec-31, sep-1, skih-2, slfl-5, snpc-1.2, spe-5, spn-4, sqv-1, sqv-5, sqv-7, srdf-3, such-1, sun-1, T05H10.1, T09F3.2, T12C9.7, tat-3, tbc-2,
tbc-20, tbcd-1, tbp-1, tdpt-1, top-3A, tsen-54, uba-1, ufd-3, usip-1, usp28, vacl-14, vha-7, vps-26, vps-35, wago-4, wee-1.3, wrn-1, xpb-1, xpf-1, Y57A10A.31, zif-1, zipt-7.1, zwl-1, zyg-11, zyg-9
